RAPGEF5
Homo sapiens, Enrichr library BioPlex 2017

Set type: proteins that physically interact with the named protein or belong to its complex
Resource: http://bioplex.hms.harvard.edu/

Genes (21):
- RICTOR (RPTOR independent companion of MTOR complex 2)
- DDHD2 (DDHD domain containing 2)
- PPFIBP1 (PPFIB scaffold protein 1)
- HSP90AA4P (heat shock protein 90 alpha family class A member 4, pseudogene)
- UBB (ubiquitin B)
- ANK1 (ankyrin 1)
- PRKACB (protein kinase cAMP-activated catalytic subunit beta)
- HERC1 (HECT and RLD domain containing E3 ubiquitin protein ligase family member 1)
- ANK2 (ankyrin 2)
- CCDC88A (coiled-coil and HOOK domain protein 88A)
- WNK1 (WNK lysine deficient protein kinase 1)
- PRKAR1B (protein kinase cAMP-dependent type I regulatory subunit beta)
- ANK3 (ankyrin 3)
- ATP2B2 (ATPase plasma membrane Ca2+ transporting 2)
- PLEC (plectin)
- ZNHIT2 (zinc finger HIT-type containing 2)
- TUBB1 (tubulin beta 1 class VI)
- FLNC (filamin C)
- MAPK8IP2 (mitogen-activated protein kinase 8 interacting protein 2)
- PIK3CB (phosphatidylinositol-4,5-bisphosphate 3-kinase catalytic subunit beta)
- PPP2R5D (protein phosphatase 2 regulatory subunit B'delta)
